coagulation
Homo sapiens, Gene Ontology annotations

The process in which a fluid solution, or part of it, changes into a solid or semisolid mass.

Identifier: GO:0050817
Synonyms: clotting
Parent terms: is a multicellular organismal process
Child terms with annotated genes: blood coagulation (147)
Aspect: biological process
Evidence codes: IDA direct assay; IEA electronic annotation

Genes annotated directly (2):
- SEMG1 (semenogelin 1): involved in, IDA (has input SEMG2; occurs in seminal fluid) PMID:8665956; IEA
- SEMG2 (semenogelin 2): involved in, IDA (has input SEMG1; occurs in seminal fluid) PMID:8665956; IEA

Further genes annotated to more specific terms (147):
VAV1, HBB, ANGPT4, PROC, PIK3CB, BLOC1S4, DGKB, F5, TREML1, ITPK1, HGFAC, PROZ, ANGPTL1, F2RL1, SMPD1, ITPR3, VWF, RASA3, FGB, PPIA, ADRA2C, BLOC1S3, FERMT3, STXBP1, C4BPB,
RAP2B, F2RL2, PDPN, THBS1, DGKQ, FLNA, DGKD, AXL, ACTG1, SYK, CD40, SERPINA10, SAA1, F3, ANO6, CD59, SERPINC1, CTSG, ACTB, DGKI, ANGPTL4, ITGB3, VKORC1, ADRA2B, MAPK14,
ANGPT2, MYL9, F10, CYP4F2, ADAMTS13, PABPC4, ADRA2A, PROS1, FGL1, PIK3CA, LCK, GP9, GNAS, DGKG, F11, FIBP, TUBB1, SRC, PLCG2, GNA12, DGKH, PDGFRA, WAS, FN1, F13B,
F2, PEAR1, AK3, F2RL3, F7, ILK, CLIC1, FGG, ADORA2A, ENTPD1, SERPIND1, APOH, F8, PAFAH2, FGA, MPIG6B, F9, CSRP1, ANGPTL6, PLAT, PLSCR1, DGKE, GP1BA, TFPI, JMJD1C,
MMRN1, VAV2, VAV3, ANGPT1, TLN1, CD40LG, COL3A1, THBD, HRG, PF4, P2RY12, METAP1, PIK3CG, GNAQ, GP5, STXBP3, DGKK, DGKA, UBASH3B, P2RY1, SLC6A4, GP6, CD9, KLKB1, CD36,
VCL, PLG, DGKZ, CYP4F11, F2R, TYRO3, HSPB1, FBLN1, ITGA2, ANGPTL7, F12, GATA1, PLAUR, HNF4A, SCUBE1, GGCX, ANGPTL2, PLEK, IL6, F13A1, GP1BB, MYL12A
